# positive regulation of protein neddylation

Organism: Canis lupus familiaris
Source: Gene Ontology annotations
Aspect: biological process
Evidence codes: IBA biological aspect of ancestor; IEA electronic annotation

Any process that activates or increases the frequency, rate or extent of protein neddylation.

Genes annotated directly (5):
- DCUN1D1 (defective in cullin neddylation 1 domain containing 1): involved in, IEA
- DCUN1D3 (defective in cullin neddylation 1 domain containing 3): involved in, IBA; IEA
- DCUN1D4 (defective in cullin neddylation 1 domain containing 4): involved in, IBA
- DCUN1D5 (defective in cullin neddylation 1 domain containing 5): involved in, IBA
- A0A8I3P8I3: involved in, IBA

Identifier: GO:2000436
Synonyms: positive regulation of RUB1-protein conjugation
Parent terms: is a positive regulation of protein modification by small protein conjugation or removal; is a regulation of protein neddylation
Regulates: positively regulates protein neddylation
